mitochondrial DNA depletion syndrome 3
Danio rerio, Alliance of Genome Resources disease annotations

A mitochondrial DNA depletion syndrome that is characterized by onset in infancy of progressive liver failure and neurologic abnormalities, hypoglycemia, and increased lactate in body fluids, and has material basis in autosomal recessive inheritance of homozygous or compound heterozygous mutation in the deoxyguanosine kinase gene on chromosome 2p13.

Identifier: DOID:0080121
Synonyms: mitochondrial DNA depletion syndrome 3 (hepatocerebral type); mitochondrial DNA depletion syndrome 3, hepatocerebral; MTDPS3
Parent terms: is a autosomal recessive disease; is a mitochondrial DNA depletion syndrome; is a hepatic encephalopathy
Evidence codes: IEA electronic annotation

Associated genes (4):
- dguok (deoxyguanosine kinase): implicated via orthology, IEA based on DGUOK (Hsa), Dguok (Rno)
- mpv17 (mitochondrial inner membrane protein MPV17): implicated via orthology, IEA based on Mpv17 (Mmu), SYM1 (Sce)
- mpv17l2 (MPV17 mitochondrial inner membrane protein like 2): implicated via orthology, IEA based on SYM1 (Sce)
- si:ch211-120k19.1 (si:ch211-120k19.1): implicated via orthology, IEA based on SYM1 (Sce)
